# branchiomeric skeletal muscle development (GO:0014707)

Organism: Mus musculus
Source: miEAA, GO Annotations indirect mature

microRNAs (8):
- mmu-miR-344e-3p
- mmu-miR-466b-3p
- mmu-miR-344d-3p
- mmu-miR-466p-3p
- mmu-miR-369-3p
- mmu-miR-410-3p
- mmu-miR-466c-3p
- mmu-miR-374b-5p
